LB30057
Homo sapiens, Probes & Drugs

Targets (7):
- F10 (coagulation factor X): biochemical pActivity 5.96
- PRSS1 (serine protease 1): biochemical pActivity 5.5
- PRSS2 (serine protease 2): biochemical pActivity 5.48
- PLG (plasminogen): biochemical pActivity 4.32
- PLAT (plasminogen activator, tissue type): biochemical pActivity 4.57
- F2 (coagulation factor II, thrombin): biochemical pActivity 9.42
- PRSS3 (serine protease 3): biochemical pActivity 5.48
